regulation of RNA polymerase II transcriptional preinitiation complex assembly (GO:0045898)
Drosophila melanogaster, FlyEnrichr library GO Biological Process 2018

Set type: genes annotated to a Gene Ontology biological process

Genes (11):
Dsp1 NC2beta Rpt1 Rpt2 Rpt3 Rpt3R Rpt4 Rpt4R Rpt5 Rpt6 Rpt6R
